# inner kinetochore

Organism: Homo sapiens
Source: Gene Ontology annotations
Aspect: cellular component
Evidence codes: IBA biological aspect of ancestor; IEA electronic annotation; IPI physical interaction

The region of a kinetochore closest to centromeric DNA which contains many CENP proteins organized in various subcomplexes including CENP-C, CENP-LN, CENP-HIKM, CENP-OPQUR and CENP-TWSX, but excluding the CENP-A containing heterochromatin.

Genes annotated directly (17):
- CENPC (centromere protein C): part of, IPI PMID:36085283
- CENPH (centromere protein H): part of, IPI PMID:36085283
- CENPI (centromere protein I): part of, IPI PMID:36085283; IBA
- CENPK (centromere protein K): part of, IPI PMID:36085283
- CENPL (centromere protein L): part of, IPI PMID:36085283
- CENPM (centromere protein M): part of, IPI PMID:36085283
- CENPN (centromere protein N): part of, IPI PMID:36085283
- CENPO (centromere protein O): part of, IPI PMID:36085283
- CENPP (centromere protein P): part of, IPI PMID:36085283
- CENPQ (centromere protein Q): part of, IPI PMID:36085283; IBA
- CENPS (centromere protein S): part of, IPI PMID:36085283
- CENPT (centromere protein T): part of, IPI PMID:36085283
- CENPU (centromere protein U): part of, IPI PMID:36085283
- CENPW (centromere protein W): part of, IPI PMID:36085283
- CENPX (centromere protein X): part of, IPI PMID:36085283
- ITGB3BP (integrin subunit beta 3 binding protein): part of, IPI PMID:36085283
- ORC2 (origin recognition complex subunit 2): part of, IEA

Identifier: GO:0000939
Synonyms: condensed chromosome inner kinetochore; condensed nuclear chromosome inner kinetochore; inner kinetochore of condensed chromosome; inner kinetochore of condensed nuclear chromosome
Parent terms: is a protein-containing complex; part of kinetochore
Child terms with annotated genes: Mis6-Sim4 complex (1)
